Organism: Schizosaccharomyces pombe
Source: Gene Ontology annotations
Aspect: cellular component
Evidence codes: IBA biological aspect of ancestor; IDA direct assay; IPI physical interaction

Genes annotated directly (6):
- tps2 (trehalose-phosphate synthase Tps2): part of, IBA
- tps3: part of, IBA
- SPOM_SPAC22F8.05: part of, IBA
- ntp1 (alpha,alpha-trehalase Ntp1): part of, IPI PMID:12153582
- tpp1 (trehalose-6-phosphate phosphatase Tpp1): part of, IDA PMID:12153582; IPI PMID:12153582; IBA
- tps1: part of, IDA PMID:12153582; IPI PMID:12153582; IBA

GO term: alpha,alpha-trehalose-phosphate synthase complex (UDP-forming)
A protein complex that possesses alpha,alpha-trehalose-phosphate synthase (UDP-forming) and trehalose-phosphatase activities, and thus catalyzes two reactions in trehalose biosynthesis. In the complex identified in Saccharomyces, Tps1p has alpha,alpha-trehalose-phosphate synthase (UDP-forming) activity, Tps2p has trehalose 6-phosphate phosphatase activity; Tps3p is a regulatory subunit, and an additional subunit, Tsl1p, may be present.
Identifier: GO:0005946
Synonyms: trehalose-6-phosphate synthase complex; trehalose-6-phosphate synthase/phosphatase; UDP-glucose-glucosephosphate glucosyltransferase complex
Parent terms: is a transferase complex; part of cytoplasm
